Organism: Homo sapiens
Source: Gene Ontology annotations
Aspect: biological process
Evidence codes: IEA electronic annotation

Genes annotated directly (1):
- ADORA1 (adenosine A1 receptor): involved in, IEA

Further genes annotated to more specific terms (110):
FGB, ILDR1, HFE, ADCYAP1, HNF1A, RASL10B, ABCC8, TUNAR, GCK, UCN, RAPGEF3, ACSL4, ABAT, OXCT1, NR1H4, RFX6, SELENOT, TM7SF3, AIMP1, RAPGEF4, NMU, GCG, TARDBP, RAB8B, PRKN,
GPER1, CAMP, CACNA2D1, GRP, PRKD1, TCF7L2, SIRT3, GIPR, RBP4, SIRT6, UCN3, NLGN2, STX4, FGG, SOX4, BLK, PPP3CB, SYBU, BAIAP3, DYNLL1, FFAR1, MLXIPL, GHRH, PRKACG, GHRHR,
MCU, CRH, PRKACB, DRD2, ADCY8, CARTPT, TRPA1, CD38, ECRG4, CAPN10, PSMD9, NEUROD1, AACS, NKX6-1, CRHR1, MRGPRE, EFNA5, PRKACA, FGA, CASR, SLC2A2, GPRC6A, ALDOA, NR0B2, PRKCA,
PPARD, CRHR2, GNAS, TRPM5, TNFSF11, INS, ARRB1, ISL1, PDX1, RAC1, ITSN1, JAK2, NADK, PLA2G6, SCT, HLA-DRB1, SLC30A8, LRRC8A, TFR2, TRPM4, GPLD1, BAD, DOC2B, IRS2, FFAR4,
GABBR1, OSBP, MYRIP, GLUD1, CACNG4, PCK2, GHRL, RPH3AL, NNAT, C2CD2L

GO term: positive regulation of peptide secretion
Any process that activates or increases the frequency, rate, or extent of peptide secretion.
Identifier: GO:0002793
Synonyms: up regulation of peptide secretion; up-regulation of peptide secretion; upregulation of peptide secretion
Parent terms: is a regulation of peptide secretion; is a positive regulation of secretion
Regulates: positively regulates peptide secretion
Child terms with annotated genes: positive regulation of peptide hormone secretion (110)
